# UDP biosynthetic process

Organism: Macaca mulatta
Source: Gene Ontology annotations
Aspect: biological process
Evidence codes: IBA biological aspect of ancestor; IEA electronic annotation

The chemical reactions and pathways resulting in the formation of UDP, uridine (5'-)diphosphate.

Genes annotated directly (5):
- UMPS (uridine monophosphate synthetase): involved in, IEA
- HP (haptoglobin): involved in, IEA
- CAD (carbamoyl-phosphate synthetase 2, aspartate transcarbamylase, and dihydroorotase): involved in, IEA
- AK9 (adenylate kinase 9): involved in, IBA
- CMPK1 (cytidine/uridine monophosphate kinase 1): involved in, IBA

Identifier: GO:0006225
Synonyms: UDP anabolism; UDP biosynthesis; UDP formation; UDP synthesis
Parent terms: is a pyrimidine ribonucleoside diphosphate biosynthetic process; is a pyrimidine ribonucleotide biosynthetic process; is a UDP metabolic process
